Disease: spastic cerebral palsy
Species: Rattus norvegicus
Database: Alliance of Genome Resources disease annotations
Description: A cerebral palsy that is caused by damage in the outer layer of the brain, the cerebral cortex, which results in increased tone, or tension, in a muscle causing abnormal movements.
Identifier: DOID:0050669
Synonyms: spastic cerebral palsies
Parent terms: is a cerebral palsy
Child terms with annotated genes: spastic quadriplegic cerebral palsy (12)
Evidence codes: IEA electronic annotation

Associated genes (2):
- Gad2 (glutamate decarboxylase 2): implicated via orthology, IEA based on unc-25 (Cel)
- Gad1 (glutamate decarboxylase 1): implicated via orthology, IEA based on unc-25 (Cel)

Further genes annotated to more specific terms (12):
- Add1 (adducin 1)
- Add2 (adducin 2)
- Add3 (adducin 3)
- Ap4b1 (adaptor related protein complex 4 subunit beta 1)
- Ap4e1 (adaptor related protein complex 4 subunit epsilon 1)
- Ap4m1 (adaptor related protein complex 4 subunit mu 1)
- Ap4s1 (adaptor related protein complex 4 subunit sigma 1)
- Hpdl (4-hydroxyphenylpyruvate dioxygenase-like)
- Kank1 (KN motif and ankyrin repeat domains 1)
- Sec31a (SEC31 homolog A, COPII component)
- Sec31b (SEC31 homolog B, COPII component)
- Wdr45b (WD repeat domain 45B)
